Organism: Homo sapiens
Source: DSigDB
Evidence: PubChem bioassay activity

Targets (8):
- PPARD (peroxisome proliferator activated receptor delta)
- ESR1 (estrogen receptor 1): Potency 2.2387 uM; Potency 27.5357 uM; Ratio Potency (uM) 48.9782 uM
- VDR (vitamin D receptor): Potency 3.1623 uM
- RXRA (retinoid X receptor alpha): Potency 2.5119 uM
- AR (androgen receptor): Ratio Potency (uM) 0.0436412 uM; Potency 1.0871 uM; Ratio Potency (uM) 21.8724 uM
- HSPB1 (heat shock protein family B (small) member 1): Ratio Potency (uM) 11.8367 uM
- NR1H4 (nuclear receptor subfamily 1 group H member 4): Ratio Potency (uM) 14.3405 uM
- KAT2A (lysine acetyltransferase 2A): Potency 25.1189 uM

Compound: Triphenyltin hydroxide
